Set: TAL1 human tf ARCHS4 coexpression
Species: Homo sapiens
Database: Enrichr library ARCHS4 TFs Coexp
Set type: genes whose expression correlates most with the named gene across public RNA-seq samples
Resource: http://amp.pharm.mssm.edu/archs4

Genes (299):
DDX11L2, LDB1, NT5M, MFSD2B, PF4, GLRX5, STXBP2, BLVRB, SUSD1, YIF1B, SCGB1C2, TUBB1, SLA2, XPO7, OR51B5, H2BC21, H3C10, EPB42, VSIG2, KLF1, RHCE, GUCY1B1, ESAM, PTGS1, SLC38A5,
PPBPP2, ABCC4, NT5C3A, NCOA4, CCND3, ASH2L, XK, EGFL7, FECH, HEMGN, STK11, GTPBP2, PIK3CB, RRM2P3, HBB, SLC40A1, FO538757.2, HBD, EGF, RAB37, GFI1B, AC073850.6, LIMS1, TMEM40, ANP32B,
GYPB, TANGO2, LGALS12, GIPC3, CPOX, MTPN, TRAK2, ZNF185, ALAS2, MAX, HBBP1, SAGE1, PSTPIP2, ICAM2, RP11-1180F24.1, YPEL4, RIOK3, EPOR, DDX11L10, E2F6P4, SMIM1, BMP6, OSBP2, CXCR2P1, MYB,
RSU1, TFRC, CMTM5, RAB3IL1, GABRE, ITGB3, SELP, HBE1, AHSP, PCGF5, PF4V1, OR2B6, GYPC, XXBAC-BPG32J3.20, ESPN, PIP4K2A, SPN, CAT, TRIM10, TESC, CETP, PKLR, SPDYC, PTCRA, DDX11L9,
TMCC2, LMO2, STON2, BEND2, ADIPOR1, TLCD4, UROD, FHDC1, LYL1, ERMAP, GP1BA, GGTA1P, VCL, RBM38, TREML3P, CTDSPL, SNAP23, PIM1, NUDT4, SIGLEC6, GATA1, ICAM4, SMPD4P1, FAM117A, HBA1,
GS1-600G8.4, GAGE1, MPIG6B, HBQ1, TPTEP1, GBGT1, MAN2A2, OST4, TSPO2, TPST2, P2RX1, MPP1, ALOX12, WHAMMP2, ABCB10, GSTA6P, CTCFL, KCNH2, PPBP, KEL, PEAR1, LEPROT, TLN1, SIGLEC12, LIMS3,
ZNF175, ARHGEF6, HBG2, CLEC1B, ALAD, NAT8B, HBG1, ALDH1A2, LY6G6E, CNST, HK1, ABCB10P4, AKAP19, TLR5, C11orf21, RP11-578F21.9, GP6, FLI1, LY6G6F, PRKAR2B, PIGQ, MARCHF2, EIF2AK1, SMOX, DMTN,
CYP2F2P, RHAG, CR1L, MAP3K7CL, MINDY1, ANKRD55, RIPOR3, UBAC1, GRAP2, CTC-756D1.1, BMP2K, ARRB1, MBNL1, CAVIN2, NATD1, ERFE, TREML1, FBXO7, USP20, NXF3, SH3BGRL2, SSX1, LGALSL, RGS6, STAT5A,
NUDT4P2, H2AC6, SLC25A37, SPTB, NFE2, PICALM, SCGB1C1, PIK3CG, MAGEC2, ST8SIA6, DAPP1, GCSAML, MMD, GMPR, CD84, PTP4A2P2, KCTD20, HACD4, MIMS2, TUBA8, TRPC2, ANGPT1, STOM, NUP214, NCBP2L,
SPTA1, PNP, HBM, LEPR, MARCHF8, BTK, ELOVL7, ARHGAP18, UNC13D, TMEM86B, CPED1, MFAP3L, CABP5, ITGA2B, SLC25A39, ACRBP, FERMT3, GYPA, TMEM164, AQP10, MTHFR, PTPN18, GP9, FAXDC2, KIF2A,
RUFY1, TRBV7-5, KLF3, CA1, RFESD, PRKCB, ARHGAP6, SMIM5, RHD, RAB27B, F13A1, TRIM58, SLFN14, PAQR9, FRMD3, HMBS, PYCR2, INPP5D, SLC6A9, RGS18, SIAH2, BCL2L1, FAM178B, DDX11L1, RGS10,
GNG11, SLC10A3, KIF28P, TMEM140, HHEX, STXBP5, NUDT4B, USP15, CFAP161, CA2, AC104389.2, RILP, CLIC2, PRAME, ENKUR, F2R, PLA2G12A, MIR1199, ADAMTS14, RP3-370M22.8, E2F2, MFSD1, OR2W3, RANBP10
